# XPA

Organism: Homo sapiens
Source: miEAA, miRTarBase mature

microRNAs (3):
hsa-miR-192-5p, hsa-miR-210-3p, hsa-miR-373-3p
